Organism: Saccharomyces cerevisiae S288C
Source: Gene Ontology annotations
Aspect: molecular function
Evidence codes: IEA electronic annotation

Genes annotated directly (1):
- FAS1 (tetrafunctional fatty acid synthase subunit FAS1): enables, IEA

GO term: fatty acyl-[ACP] hydrolase activity
Catalysis of the reaction: a fatty acyl-[ACP] + H2O = a fatty acid + H+ + holo-[acyl-carrier protein].
Identifier: GO:0016297
Synonyms: acyl-[acyl-carrier protein] hydrolase activity; acyl-[acyl-carrier-protein] hydrolase activity; acyl-ACP hydrolase activity; acyl-ACP thioesterase activity
Parent terms: is a thiolester hydrolase activity
